Herpetosiphon aurantiacus DSM 785: curated Gene Ontology annotations
Source: UniProt-GOA
Evidence codes: EXP inferred from experiment; IDA direct assay; ISS sequence or structural similarity

L-tryptophan 2,3-dioxygenase activity (molecular function, GO:0004833)
- kynA (Tryptophan 2,3-dioxygenase): enables, ISS

heme binding (molecular function, GO:0020037)
- kynA: enables, ISS

kolavenyl diphosphate synthase activity (molecular function, GO:0106242)
- Haur_2145 ((+)-kolavenyl diphosphate synthase): enables, EXP PMID:25694050

magnesium ion binding (molecular function, GO:0000287)
- Haur_1114 (Aromatic dipeptide epimerase): enables, IDA PMID:22392983

racemase and epimerase activity (molecular function, GO:0016854)
- Haur_1114: enables, IDA PMID:22392983

L-tryptophan catabolic process (biological process, GO:0006569)
- kynA: involved in, ISS

peptide metabolic process (biological process, GO:0006518)
- Haur_1114: involved in, IDA PMID:22392983
